Organism: Mus musculus
Source: Gene Ontology annotations
Aspect: biological process
Evidence codes: IBA biological aspect of ancestor; IDA direct assay; IEA electronic annotation; IGI genetic interaction; IMP mutant phenotype; ISO sequence orthology

Genes annotated directly (27):
- Agt (angiotensinogen): acts upstream of, ISO
- Bmp2 (bone morphogenetic protein 2): involved in, IGI with Bmp4 (has input RNAcentral:URS000075EEC2_10090; has input RNAcentral:URS00002075FA_10090; has input RNAcentral:URS0000574A2C_10090) PMID:21145505; IEA
- Bmp4 (bone morphogenetic protein 4): involved in, IGI with Bmp2 (has input RNAcentral:URS000075EEC2_10090; has input RNAcentral:URS00002075FA_10090; has input RNAcentral:URS0000574A2C_10090) PMID:21145505; IEA
- Bmpr1a (bone morphogenetic protein receptor, type 1A): involved in, IDA (has input RNAcentral:URS000075EEC2_10090) PMID:21145505
- Fos (Fos proto-oncogene, AP-1 transcription factor subunit): involved in, ISO; IEA
- Foxo3 (forkhead box O3): involved in, IMP (has input RNAcentral:URS000069B691_10090; occurs in cardiac muscle cell; has output RNAcentral:URS000075D8E6_10090) PMID:19933931
- Gata2 (GATA binding protein 2): involved in, IBA; IEA; ISO
- Gata4 (GATA binding protein 4): involved in, IDA (has input RNAcentral:URS000006FDD4_10090; occurs in bone marrow; occurs in mesenchymal stem cell; occurs in cardiac muscle cell; part of cellular response to hypoxia) PMID:25590961
- Hif1a (hypoxia inducible factor 1, alpha subunit): involved in, IMP (occurs in epithelial cell of proximal tubule; has input RNAcentral:URS00001FF1F0_10090; part of response to hypoxia) PMID:25587068; IEA; ISO
- Jun (Jun proto-oncogene, AP-1 transcription factor subunit): involved in, ISO; IEA
- Myocd (myocardin): involved in, IDA (has input RNAcentral:URS000076646A_10090; occurs in cardiac muscle cell; part of heart development) PMID:24068960; IDA (has output RNAcentral:URS000011F674_10090; part of negative regulation of cell adhesion molecule production) PMID:28342807
- Nr1h2 (nuclear receptor subfamily 1, group H, member 2): acts upstream of, IDA (occurs in neuron; has input RNAcentral:URS0000591950_10090) PMID:31501273
- Nr2f1 (nuclear receptor subfamily 2, group F, member 1): acts upstream of or within, IMP PMID:24349493
- Nr3c1 (nuclear receptor subfamily 3, group C, member 1): involved in, IDA (has input RNAcentral:URS000075B470_10090; occurs in hepatocyte; part of nuclear receptor-mediated glucocorticoid signaling pathway) PMID:25510864; IEA; ISO
- Ptger3 (prostaglandin E receptor 3 (subtype EP3)): acts upstream of or within, IDA (has input Mir505) PMID:31544253
- Rela (Rela proto-oncogene, NFKB subunit): involved in, ISO; IEA
- Smad1 (SMAD family member 1): involved in, IMP (has input RNAcentral:URS000075EEC2_10090) PMID:21145505
- Smad3 (SMAD family member 3): acts upstream of, ISO | involved in, IEA; ISO
- Smad4 (SMAD family member 4): involved in, IMP (has input RNAcentral:URS000075D2D5_10090; occurs in endothelial cell of umbilical vein; part of regulation of cellular response to transforming growth factor beta stimulus) PMID:23426367
- Smad6 (SMAD family member 6): involved in, IMP (has input RNAcentral:URS000075EEC2_10090) PMID:21145505
- Spi1 (Spi-1 proto-oncogene): involved in, IDA PMID:18384814; IEA; ISO
- Srebf1 (sterol regulatory element binding transcription factor 1): involved in, IDA (has input RNAcentral:URS000075DA6B_10090; has input RNAcentral:URS000075A5B2_10090; has input RNAcentral:URS000075E1B6_10090; occurs in liver) PMID:23823476; IEA; ISO
- Srebf2 (sterol regulatory element binding factor 2): involved in, IDA (has input RNAcentral:URS000075DA6B_10090; has input RNAcentral:URS000075A5B2_10090; has input RNAcentral:URS000075E1B6_10090; occurs in liver) PMID:23823476
- Srf (serum response factor): involved in, IDA (has input RNAcentral:URS000075ADD1_10090; has input RNAcentral:URS0000527F89_10090) PMID:19578358; IDA (has input RNAcentral:URS000075A91E_10090; occurs in cardiac ventricle; has input RNAcentral:URS0000759E15_10090; occurs in cardiac ventricle; has input RNAcentral:URS000075A1A8_10090) PMID:21303526; IEA; ISO
- Stat3 (signal transducer and activator of transcription 3): involved in, IMP (occurs in fibroblast of cardiac tissue; has input RNAcentral:URS000075A91E_10090) PMID:20546595; ISO
- Tnf (tumor necrosis factor): acts upstream of, ISO
- Trp53 (transformation related protein 53): acts upstream of or within, ISO | involved in, IEA; ISO

Genes annotated directly: involved in, ISO (12):
- Ctcf (CCCTC-binding factor)
- Ets1 (Ets proto-oncogene 1, transcription factor)
- Il6 (interleukin 6)
- Mrtfa (myocardin related transcription factor A)
- Mrtfb (myocardin related transcription factor B)
- Myc (Myc proto-oncogene, bHLH transcription factor)
- Pdgfb (platelet derived growth factor subunit B)
- Pparg (peroxisome proliferator activated receptor gamma)
- Prl (prolactin)
- Tead1 (TEA domain family member 1)
- Tgfbr1 (transforming growth factor, beta receptor I)
- Wt1 (WT1 transcription factor)

Genes annotated directly: involved in, IEA; ISO (19):
- Apln (apelin)
- Ar (androgen receptor)
- Atoh8 (atonal bHLH transcription factor 8)
- Egfr (epidermal growth factor receptor)
- Egr1 (early growth response 1)
- Fosl1 (fos-like antigen 1)
- Gata3 (GATA binding protein 3)
- Gnl3 (guanine nucleotide binding protein nucleolar 3)
- Il10 (interleukin 10)
- Klf4 (Kruppel-like transcription factor 4 (gut))
- Myb (Myb proto-oncogene, transcription factor)
- Ngfr (nerve growth factor receptor (TNFR superfamily, member 16))
- Notch2 (notch 2)
- Notch3 (notch 3)
- Pax6 (paired box 6)
- Smarca4 (SWI/SNF related, matrix associated, actin dependent regulator of chromatin, subfamily a, member 4)
- Tert (telomerase reverse transcriptase)
- Tgfb1 (transforming growth factor, beta 1)
- Tgfb2 (transforming growth factor, beta 2)

GO term: positive regulation of miRNA transcription
Any process that activates or increases the frequency, rate or extent of microRNA (miRNA) gene transcription.
Identifier: GO:1902895
Synonyms: positive regulation of microRNA gene transcription; positive regulation of pri-miRNA gene transcription; positive regulation of pri-miRNA transcription by RNA polymerase II; positive regulation of pri-miRNA transcription from RNA polymerase II promoter; positive regulation of primary miRNA gene transcription; up regulation of pri-miRNA transcription from RNA polymerase II promoter
Parent terms: is a positive regulation of DNA-templated transcription; is a regulation of miRNA transcription; is a positive regulation of miRNA metabolic process
Regulates: positively regulates miRNA transcription
